# heroin dependence

Organism: Rattus norvegicus
Source: Rat Genome Database disease ontology annotations
Evidence codes: IAGP association of genotype and phenotype; IDA direct assay; IEP expression pattern; IMP mutant phenotype; ISO sequence orthology

An opiate dependence that involves the continued use of heroin despite problems related to use of the substance.

Genes annotated directly (70):
- Abat (4-aminobutyrate aminotransferase): IMP PMID:10900239
- Abcb1a (ATP binding cassette subfamily B member 1A): treatment, ISO PMID:29173032
- Ache (acetylcholinesterase): ISO PMID:31129131
- Adipoq (adiponectin, C1Q and collagen domain containing): ISO from CTD PMID:15717844
- Adra1a (adrenoceptor alpha 1A): susceptibility, ISO PMID:33577997
- Akt1 (AKT serine/threonine kinase 1): ameliorates, IMP PMID:33619816
- Aldh2 (aldehyde dehydrogenase 2 family member): susceptibility, ISO PMID:21723677
- Ankk1 (ankyrin repeat and kinase domain containing 1): ISO PMID:29550268 | onset, ISO PMID:28854834 | susceptibility, ISO PMID:23303482; ISO PMID:23840506
- Ap2m1 (adaptor related protein complex 2 subunit mu 1): IEP PMID:19160503
- Arrb2 (arrestin, beta 2): ISO PMID:33783060 | treatment, ISO PMID:29173032
- Atp2b1 (ATPase plasma membrane Ca2+ transporting 1): IEP PMID:19160503
- Bche (butyrylcholinesterase): ISO PMID:30707402
- Bdnf (brain-derived neurotrophic factor): ISO from CTD PMID:17715210; ISO PMID:17715210
- Chrm2 (cholinergic receptor, muscarinic 2): ISO PMID:19500151
- Cnr1 (cannabinoid receptor 1): treatment, ISO PMID:32481444
- Comt (catechol-O-methyltransferase): ISO PMID:33577997 | onset, ISO PMID:21857968; ISO PMID:23155402 | severity, ISO PMID:33544778 | susceptibility, ISO PMID:12476424; ISO PMID:20728009
- Creb1 (cAMP responsive element binding protein 1): ISO PMID:24704376 | treatment, IDA PMID:21362452; IDA PMID:23062870
- Crh (corticotropin releasing hormone): IEP PMID:26655889
- Crhbp (corticotropin releasing hormone binding protein): disease progression, ISO PMID:29465008
- Crhr1 (corticotropin releasing hormone receptor 1): IEP PMID:26655889
- Ctnnb1 (catenin beta 1): IEP PMID:19160503
- Cyp2b3 (cytochrome P450, family 2, subfamily b, polypeptide 3): treatment, ISO PMID:21790905; ISO PMID:32481444
- Cyp2c6 (cytochrome P450, family 2, subfamily C, polypeptide 6): treatment, ISO PMID:24016178; ISO PMID:24956251
- Drd1 (dopamine receptor D1): IEP PMID:28598964
- Drd2 (dopamine receptor D2): IEP PMID:28598964; ISO from CTD PMID:11751029 | onset, ISO PMID:28854834 | susceptibility, ISO PMID:23840506
- Drd3 (dopamine receptor D3): IEP PMID:28598964
- Drd4 (dopamine receptor D4): onset, ISO PMID:34864042 | susceptibility, ISO PMID:18991844; ISO PMID:23840506
- Fas (Fas cell surface death receptor): IEP PMID:14530904
- Fkbp5 (FKBP prolyl isomerase 5): susceptibility, ISO PMID:24845178
- Fosb (FosB proto-oncogene, AP-1 transcription factor subunit): ameliorates, IDA PMID:21362452; IDA PMID:23062870 | treatment, IEP PMID:17165513
- Gabbr1 (gamma-aminobutyric acid type B receptor subunit 1): susceptibility, ISO PMID:26727527
- Gabra2 (gamma-aminobutyric acid type A receptor subunit alpha 2): ISO from CTD PMID:19833324
- Gabrb3 (gamma-aminobutyric acid type A receptor subunit beta 3): susceptibility, ISO PMID:19500151; ISO PMID:25025424
- Gabrg2 (gamma-aminobutyric acid type A receptor subunit gamma 2): ISO PMID:17440936
- Gad1 (glutamate decarboxylase 1): susceptibility, ISO PMID:19500151; ISO PMID:22564729 | treatment, ISO PMID:31866536
- Gad2 (glutamate decarboxylase 2): susceptibility, ISO PMID:19500151
- Gdnf (glial cell derived neurotrophic factor): ISO PMID:24022000
- Gria1 (glutamate ionotropic receptor AMPA type subunit 1): ISO PMID:27863698 | treatment, IEP PMID:19940171
- Gria2 (glutamate ionotropic receptor AMPA type subunit 2): IEP PMID:19160503; IEP PMID:29134962
- Gria3 (glutamate ionotropic receptor AMPA type subunit 3): IEP PMID:19160503
- Grin2a (glutamate ionotropic receptor NMDA type subunit 2A): susceptibility, ISO PMID:23940648; ISO PMID:25366762
- Grin2b (glutamate ionotropic receptor NMDA type subunit 2B): IEP PMID:19160503
- Grm2 (glutamate metabotropic receptor 2): IMP PMID:30283001
- Grm2<em1>: IMP PMID:30283001
- Grm5 (glutamate metabotropic receptor 5): ameliorates, IMP PMID:25399651
- Hcrt (hypocretin neuropeptide precursor): treatment, ISO PMID:35984180
- Htr3a (5-hydroxytryptamine receptor 3A): ISO PMID:19500151; ISO PMID:26227246
- Il6 (interleukin 6): treatment, IEP PMID:37112606
- Kcnj6 (potassium inwardly-rectifying channel, subfamily J, member 6): ISO PMID:20220551
- Lep (leptin): ISO from CTD PMID:15717844
- Ngf (nerve growth factor): ISO from CTD PMID:17715210; ISO PMID:17715210 | treatment, ISO PMID:21358750
- Npy1r (neuropeptide Y receptor Y1): ISO PMID:24845178 | disease progression, ISO PMID:29465008
- Npy5r (neuropeptide Y receptor Y5): disease progression, ISO PMID:29465008
- Nr3c1 (nuclear receptor subfamily 3, group C, member 1): disease progression, ISO PMID:29465008
- Ntrk2 (neurotrophic receptor tyrosine kinase 2): treatment, ISO PMID:23651024
- Oprd1 (opioid receptor, delta 1): ISO PMID:22500942; ISO PMID:30171993; ISO PMID:34031368 | onset, ISO PMID:28692418 | treatment, ISO PMID:29173032; ISO PMID:31907389
- Oprk1 (opioid receptor, kappa 1): IMP PMID:24725195 | treatment, IMP PMID:24305833; ISO PMID:31940240
- Oprl1 (opioid related nociceptin receptor 1): ameliorates, IAGP PMID:27562376 | treatment, ISO PMID:32481444
- Oprl1<m1Hubr>: ameliorates, IAGP PMID:27562376
- Oprm1 (opioid receptor, mu 1): ISO from CTD PMID:20201854; ISO PMID:28976288; ISO PMID:32189578; 1 more | severity, ISO PMID:17157823 | susceptibility, ISO PMID:28692418
- Pdyn (prodynorphin): ISO PMID:21382455; ISO PMID:24231353 | onset, ISO PMID:30936032; ISO PMID:35271823 | susceptibility, ISO PMID:29911117; ISO PMID:30138645
- Penk (proenkephalin): IMP PMID:22683090
- Pomc (proopiomelanocortin): IEP PMID:23771528; ISO from CTD PMID:18201294 | treatment, IDA PMID:6316060
- Retn (resistin): ISO from CTD PMID:15717844
- Slc6a3 (solute carrier family 6 member 3): IEP PMID:28598964
- Th (tyrosine hydroxylase): onset, ISO PMID:32736537
- Tnf (tumor necrosis factor): treatment, IEP PMID:37112606
- Tph1 (tryptophan hydroxylase 1): ISO PMID:18181017
- Tph2 (tryptophan hydroxylase 2): ISO PMID:18181017 | treatment, ISO PMID:32481444
- Ttc12 (tetratricopeptide repeat domain 12): susceptibility, ISO PMID:23303482

Shown not to apply (2):
- Oprm1 : no association, ISO PMID:11424981
- Pdyn : no association, ISO PMID:29911117

Identifier: DOID:9976
Synonyms: heroin abuse; heroin addiction
Parent terms: is a opiate dependence
